Organism: Danio rerio
Source: Gene Ontology annotations
Aspect: biological process
Evidence codes: IEA electronic annotation

Genes annotated directly (1):
- fbxw7 (F-box and WD repeat domain containing 7): involved in, IEA

Further genes annotated to more specific terms (17):
pabir2, csnk1db, gsk3ba, csnk1da, socs5b, gsk3bb, tmem259, fzr1b, klhl40a, cdc20, sirt2, axin1, dda1, axin2, klhl40b, trib1, rnft2

GO term: positive regulation of proteasomal protein catabolic process
Any process that activates or increases the frequency, rate or extent of proteasomal protein catabolic process.
Identifier: GO:1901800
Synonyms: activation of proteasome-mediated protein catabolic process; activation of proteasome-mediated protein catabolism; positive regulation of proteasome-mediated protein catabolic process; positive regulation of proteasome-mediated protein catabolism; up regulation of proteasomal protein catabolic process; up regulation of proteasome-mediated protein catabolic process
Parent terms: is a positive regulation of protein catabolic process; is a regulation of proteasomal protein catabolic process
Regulates: positively regulates proteasomal protein catabolic process
Child terms with annotated genes: positive regulation of proteasomal ubiquitin-dependent protein catabolic process (15); positive regulation of ERAD pathway (2)
